Phenotype: sternum hypoplasia
Species: Mus musculus
Database: Mouse Genome Informatics, Mammalian Phenotype annotations of single-gene genotypes
Description: decrease in the number of normal cells in normal arrangement in the sternum, typically resulting in decreased size
Identifier: MP:0004323
Synonyms: hypoplastic sternum
Parent terms: is a abnormal sternum morphology

Genes whose perturbation gives this phenotype (1):
- Hoxc4 (homeobox C4): Hoxc4<tm1Mrc>/Hoxc4<tm1Mrc> PMID:8660891
